Relations of Homo sapiens PAK6 in curated interaction databases, through Pathway Commons

PAK6 interacts with ACACB (IntAct/BioGRID) [PMID 32707033]; ACLY (IntAct/BioGRID) [PMID 32707033]; AFDN (BioGRID) [PMID 34079125]; AGK (IntAct/BioGRID) [PMID 32707033]; AHCYL1 (IntAct/BioGRID) [PMID 32707033]; AHCYL2 (IntAct/BioGRID) [PMID 32707033]; ANAPC1 (IntAct/BioGRID) [PMID 32707033]; ANXA6 (BioGRID) [PMID 33961781]; APP (BioGRID) [PMID 21244100, 21832049]; AR (BioGRID/HPRD) [PMID 11278661, 11773441, 14573606, 23132866]; ATP2A1 (IntAct/BioGRID) [PMID 32707033]; BSG (IntAct/BioGRID) [PMID 32707033]; CAD (IntAct/BioGRID) [PMID 32707033]; CAMK2G (IntAct/BioGRID) [PMID 32707033]; CANX (IntAct/BioGRID) [PMID 32707033]; CDC42 (IntAct/BioGRID/HPRD) [PMID 11773441, 20936779, 31980649, 32707033]; CDH1 (BioGRID) [PMID 25468996]; CDK1 (IntAct/BioGRID) [PMID 21988832]; CKAP2 (BioGRID) [PMID 33961781]; CNOT1 (IntAct/BioGRID) [PMID 32707033]; CPVL (IntAct/BioGRID) [PMID 32707033]; DAPK1 (IntAct/BioGRID) [PMID 29513927]; DCAF7 (IntAct/BioGRID) [PMID 32707033]; DCAF8 (IntAct/BioGRID) [PMID 32707033]; DDB1 (IntAct/BioGRID) [PMID 32707033].
PAK6 interacts with ESR1 (BioGRID/HPRD) [PMID 11773441]; ESRP1 (BioGRID) [PMID 33961781]; FBXO7 (BioGRID) [PMID 27503909]; GIMAP8 (BioGRID) [PMID 33961781]; HRAS (BioGRID) [PMID 30639242]; HSF2BP (IntAct/BioGRID) [PMID 32296183]; HSP90AA1 (BioGRID) [PMID 22939624]; HSP90AB1 (IntAct) [PMID 22939624]; LIMK1 (BioGRID) [PMID 26375402]; LNX1 (BioGRID) [PMID 22087225]; LONP1 (IntAct/BioGRID) [PMID 32707033]; LRRC45 (BioGRID) [PMID 33961781]; LRRK1 (IntAct/BioGRID) [PMID 24947832, 29513927]; LRRK2 (IntAct/BioGRID) [PMID 24510904, 24947832, 26375402]; MAK16 (BioGRID) [PMID 33961781]; MAP2K6 (IntAct/BioGRID) [PMID 32707033]; MAPK14 (IntAct/BioGRID) [PMID 21900206]; MCM4 (IntAct/BioGRID) [PMID 32707033]; MDM2 (BioGRID) [PMID 23132866, 29295817]; MTHFD1 (IntAct/BioGRID) [PMID 32707033]; NEK6 (IntAct/BioGRID) [PMID 21988832]; PAK4 (IntAct/BioGRID) [PMID 26186194, 28514442, 32707033, 33961781]; PGD (IntAct/BioGRID) [PMID 32707033]; PKM (IntAct) [PMID 24606918]; PPP1R9B (IntAct/BioGRID) [PMID 32707033].
PAK6 interacts with PTPRD (IntAct/BioGRID) [PMID 22305495]; RAC1 (IntAct/BioGRID) [PMID 11773441, 25301945, 26375402, 32707033]; RACK1 (IntAct/BioGRID) [PMID 32707033]; RHOBTB2 (IntAct/BioGRID) [PMID 32707033]; RHOJ (IntAct/BioGRID) [PMID 25416956, 31515488]; RHOV (IntAct/BioGRID) [PMID 32296183]; SEMA3B (IntAct/BioGRID) [PMID 21988832]; SFN (IntAct) [PMID 36931259]; SNX2 (IntAct/BioGRID) [PMID 21988832]; TNXB (BioGRID) [PMID 33961781]; TPD52L1 (IntAct/BioGRID) [PMID 21988832]; TTC28 (IntAct/BioGRID) [PMID 32707033]; USP7 (IntAct/BioGRID) [PMID 32707033]; USP9X (IntAct/BioGRID) [PMID 32707033]; VDAC1 (IntAct/BioGRID) [PMID 32707033]; VDAC2 (IntAct/BioGRID) [PMID 32707033]; YWHAB (IntAct/BioGRID) [PMID 32707033]; YWHAE (IntAct/BioGRID) [PMID 28514442, 32707033, 33961781, 36931259]; YWHAG (IntAct/BioGRID) [PMID 28514442, 32707033, 33961781]; YWHAH (IntAct/BioGRID) [PMID 32707033]; YWHAQ (IntAct/BioGRID) [PMID 17353931, 32707033]; YWHAZ (IntAct/BioGRID) [PMID 28514442, 32707033].